Organism: Rattus norvegicus
Source: Rat Genome Database, Mammalian Phenotype annotations

Genes whose perturbation gives this phenotype (1):
- Ngly1 (N-glycanase 1): PMID:32259258

Further genes annotated to more specific terms (1):
Zbtb16

Phenotype: preweaning lethality, incomplete penetrance
the appearance of lower than Mendelian ratios of organisms of a given genotype due to death of some, but not all of the organisms between fertilization and weaning age (Mus: approximately 3-4 weeks of age)
Identifier: MP:0011110
Synonyms: partial preweaning lethality
Parent terms: is a preweaning lethality
Child terms with annotated genes: prenatal lethality, incomplete penetrance (1)
